# Distal Lower Limb Amyotrophy

Organism: Homo sapiens
Source: Harmonizome dataset DisGeNET Gene-Disease Associations
Set type: disease
Association: gene-disease associations curated from genetic association studies
Measurement: genetic association by data aggregation from genome-wide association and other genetic association studies

Muscular atrophy of distal leg muscles. (Human Phenotype Ontology, HP_0008944)

Genes (28):
ADSS1, ATL1, ATXN3, BICD2, CAPN1, CPT1C, CUL4B, CYP27A1, DYNC1H1, FGD4, FLNC, FLRT1, GJB1, HINT1, HSPB1, INF2, KDM5C, KIF5A, KLC2, LMNA, MAG, MFN2, MPV17, MPZ, PDK3,
TCAP, TFG, TPM3

Link: https://www.disgenet.org/browser/0/1/0/C1836451
